# GOBP_DEPHOSPHORYLATION

Organism: Homo sapiens
Source: MSigDB 2026.2.Hs, GO biological process

dephosphorylation

Members (151):
ACP4, ADORA1, ALPI, ARPP19, BMP2, BPNT1, BPNT2, BTRC, CDC14B, CDK5RAP3, CHP1, CHP2, CHRM5, CTDNEP1, CTDP1, CTDSP1, CTDSP2, CTTNBP2NL, DAPP1, DRD2, DUSP1, DUSP10, DUSP11, DUSP12, DUSP13A,
DUSP13B, DUSP15, DUSP16, DUSP18, DUSP2, DUSP21, DUSP23, DUSP26, DUSP28, DUSP29, DUSP3, DUSP4, DUSP5, DUSP6, DUSP7, DUSP8, DUSP9, EPHX2, EPM2A, FBXW11, FIG4, IMPA1, IMPA2, INPP1, INPP5A,
INPP5B, INPP5D, INPP5E, INPP5F, INPP5J, INPP5K, INPPL1, MAST3, MTM1, MTMR1, MTMR2, MTMR3, MTMR4, MTMR6, MTMR7, MTMR8, MTMR9, NT5C, OCRL, PDP1, PDXP, PIP4P1, PIP4P2, PLPP1, PLPP2,
PLPP3, PLPP4, PLPP5, PLPP6, PLPPR1, PLPPR2, PLPPR3, PLPPR5, PPM1A, PPM1B, PPM1D, PPM1E, PPM1G, PPM1M, PPP1CA, PPP1CB, PPP1CC, PPP1R12A, PPP1R17, PPP2CA, PPP2CB, PPP2R2A, PPP2R3A, PPP2R3B, PPP2R3C,
PPP3CA, PPP3CB, PPP3CC, PPP5C, PPP6C, PTEN, PTPN1, PTPN11, PTPN12, PTPN13, PTPN14, PTPN18, PTPN2, PTPN21, PTPN22, PTPN4, PTPN5, PTPN6, PTPN7, PTPN9, PTPRB, PTPRC, PTPRE, PTPRF, PTPRH,
PTPRJ, PTPRK, PTPRN2, PTPRR, PTPRS, PTPRT, PTPRU, PTPRZ1, SACM1L, SBF1, SDHAF2, SGPP1, SGPP2, SMG5, SMG6, SMG7, SRC, SSH1, SSH2, STK11, SYNJ1, SYNJ2, THTPA, TNS2, TPTE,
URI1

Exact source: GO:0016311
